Organism: Homo sapiens
Source: CellMarker 2.0
Tissue: Lung
Condition: Lung Cancer

Marker genes (1):
- AIF1 (allograft inflammatory factor 1): experiment (PMID 35108060)

Cell type: Myeloid cell, Lung, Lung Cancer
Cell Ontology: CL:0000763
Papers: Lung cancer scRNA-seq and lipidomics reveal aberrant lipid metabolism for early-stage diagnosis. Science translational medicine 2022 (PMID 35108060)
